dorsolateral isthmic part of the dorsal raphe nucleus
Mus musculus, Enrichr library Allen Brain Atlas

Set type: genes expressed above or below the brain average in a brain structure
Resource: http://www.brain-map.org/

Up-regulated or higher (301):
Stx3, Spcs2, TAZ, Shmt2, Cxcr4, Got1l1, Rgs2, Fancl, Psme1, Fam8a1, Id4, Ift46, Pgap1, Wwp2, Fgd5, C19ORF44, Drc11, Cthrc1, Cntn1, Tm4sf20, Cdh22, Grb10, Rhbdd1, Clcnkb, Krtdap,
Lims2, Slc22a3, Spag6, Bace1, Cubn, Akr1b1, Ptov1, Timm17b, Fam149a, Lrrc43, Maoa, Gfra3, Rack1, Trappc4, Ftmt, Unc5cl, Pgf, Slc18a2, Mybph, Marchf8, Fads2, Zbtb2, Gata3, ZNF799, Pelo,
Irx4, C10ORF90, Dynlt4, Foxa1, Opn3, Casp8, Pgm1, Ncam1, Aida, Amigo2, Wnt5a, As3mt, Rab9b, Tmem33, Epas1, Dgkq, Maob, Aldoc, Lamp3, Pmvk, Susd2, Odad1, Sdc2, Tph2, Fign,
Sod1, Tmem114, Kcnk7, Slc6a4, Adcy7, Agr3, Slc10a4, Acly, Sc5d, Sfxn1, Tmco1, Ak7, Fbxl13, Cct4, Tra2b, Rpl37a, Slco3a1, Rab34, Col25a1, Ubap2, Cgref1, Runx2, Ccdc78, Zfp639, Ttc16,
Paqr6, Cntnap3, Zw10, Cds2, Stk17b, Trp53, Rcn2, Mvk, Pcdhac2, Phb1, Ttc12, Hs6st2, Gatad1, Abat, Spata24, Cspp1, Psma6, Ttll8, Lpin1, Dnai3, Vwa5b1, Sdf2, Cd46, Tmem212, C14ORF166,
Ndufa2, Enkur, Ccndbp1, Vit, Gria4, Lctl, Tspan6, Tns1, Icmt, Usp9x, Ca9, Spg7, Rit2, Bbx, Dlec1, Pon3, Tmem204, Zdbf2, Agpat4, Yars2, Sec24a, Antkmt, Pcdhac1, C17ORF80, Ppp1r16a,
Pcdh11x, Ift81, C9ORF117, Or2b11, Crat, Atg2b, Frmd4a, Maea, Scrib, Mapk15, Htr1a, Adh4, Htr1b, Ralyl, Capsl, Rps17, Uck1, Saxo4, Tsr2, Slc19a3, B3gnt5, Tubgcp3, S100a10, Pank4, Insig1,
Gpr171, Spata18, Man2b2, Colgalt1, Clcn5, Dgka, Pax5, Gpr63, Arhgap5, Ier3ip1, Dynlrb2, Vat1, Carmil3, Mospd2, Cdhr2, Pgrmc2, Lrrc46, Rpl8, En1, Esr1, Rps6, Ccl28, Hcrtr1, Ttll9, Raph1,
Nlrc4, Ddc, Dnajc12, Gns, Stard13, Corin, Calcr, Gpld1, Dll1, Tmem176b, CTSV, Lhx1, Kcnmb1, Hmgn1, Erap1, Rcan3, Cdyl2, Fdft1, Slc2a1, Il1r1, Rimklb, Vwa3a, Tram1l1, Snrpd2, Mrpl35,
Lmx1b, Pcsk6, Sh2d7, Psd2, Tm4sf1, Prkra, C22ORF23, Rbm14, Cbln4, Foxj1, Prmt2, Fam184a, Hspe1, Pcdhb6, Snx6, Cdh15, Ampd2, Psme2, C1ORF189, Idh1, Hdac6, Or52d1, Spag16, Lax1, Mak,
Hdac3, Odad2, Cfap100, Chat, ZNF773, Trmt112, Idua, Gsto2, Prkcq, Ucn, Gyg1, C20ORF96, Esr2, Lmf1, Cdhr4, Haus4, Asl, Dtna, Slc17a8, Nat8b-ps, Fchsd1, Ece2, Gigyf1, Gch1, Asb4,
Abcb10, Armc2, Cops6, Tmx1, Tekt1, Ints8, Aldh4a1, Cryba2, Tulp3, Ubr4, Ccdc180, Cul4b, Grem2, Rps10, Meig1, Hsd17b12, Tas2r142-ps5, Nsfl1c, Wnt16, Ubxn7, Pdcd5, Arhgap12, Dpysl5, Lrrc36, Gpc5,
Fam193a

Down-regulated or lower (300):
A1cf Aadac Aadat Abca12 Abhd16b Acp2 Adam11 Adamts13 Alox5ap Alpi Ambra1 Ankar Ankrd2 Ankrd22 Anpep Antxrl Aoc3 Apof Arhgap10 Arhgap30 Arid3a Arpp19 Art1 Asb10 Asb17
Atf7ip2 Bambi Bet1l C11ORF24 C14ORF39 C14ORF79 C15ORF48 C1ORF53 C1ORF74 C1qtnf7 C2 C4ORF22 C5ORF28 C8ORF33 C9ORF173 Carhsp1 Cbx2 CCDC169-SOHLH2 Ccl22 Ccrl2 Cd5 Cd96 Cdc20 Cdh19 Cdkl3
Cep290 Cetn1 Cfd Clhc1 Cnksr1 Cnot6 Coro1a Cox7a1 Crispld1 Crygd Csrp3 Cwc27 Cwf19l1 Cxcl13 CXORF57 CYP3A5 CYP4A22 Cysltr2 Dapl1 DAZ2 Dbf4 Dcbld1 Dctpp1 Ddx46 Deptor
Dmrt1 Dnaaf19 Dnajc5g Dnm2 Gpt Dpp7 Dscam Duoxa2 Ebp Eepd1 Eif2ak1 Eif4ebp2 Elovl3 Elovl4 Epo Ermap Esrp2 Etaa1 F10 F2 Faf1 Fam151b Fam89b Fam98a Fancd2
Fbp1 Fbxl18 Fbxl20 Fbxo6 Fcmr Fndc7 Foxf1 Fscn3 Ftsj1 Fzd1 Gal3st1 Gcat Gcc2 Gdnf Gfpt2 Gkn1 Glipr2 Gna15 Gnrhr Gphb5 Gpr152 Gpx6 Gtf3a Gtsf1l Guca2a
Gypc Hdac9 Herc6 Heyl Hhipl1 HLA-A Hoxb9 Hoxd13 Hrh4 Hsd3b1 Htr6 Hyal3 Icam2 Ifrd2 Igf2bp2 Igfbp1 Il17rd Il1a Il1rap Il31ra Il36g Insrr Itgae Itk Itprid1
Jmjd8 Jrk Kera Kif2c Klf10 Krt28 Krt36 Krt7 Larp4b Lect2 Lenep Litaf Lpin3 Lrrc61 Lrrc66 Lsm1 Lyrm2 Matn2 Matn4 Mbl2 Mdga2 Met Mfap2 MMP23B Mpg
Mrgprx2 Mthfs Mtif3 Mtmr2 Mtx1 Myh3 Mylk4 Nmi Mzt1 Nanp Napepld Nipal1 Nmrk1 Noazfp Nol11 Nt5dc2 Nudt13 Nudt15 Obscn Oc90 OR11A1 Or13g1 Or4d5 Or4k1 Or52l1
Orc1 Oxgr1 P2ry12 Pask Pdzk1 Pheta2 Pkhd1 Plxnd1 Pola1 Pop1 Pou4f2 Ppp1r3g Prkab1 Prkd3 Prr5 Ptges3l Pxk Rabgap1l Rangrf Rcc1l Rcn3 Reep4 Reep6 Riok2 Ripk1
Rpa3 Rtkn2 Satl1 Sds Scgb1a1 Sec14l3 Sectm1b Sele SERHL2 Serpina10 Sftpa1 Sfxn2 Siglecl1 Slc12a9 Slc17a2 Slc23a1 Slc25a45 Slc41a2 Slc4a11 Slc4a1ap Smyd1 Socs6 Sost Sp6 Spaca4
Spata1 Spata19 Spdya Spz1 Stk3 Sult1b1 Sult2b1 Syngr4 Syt8 Tal2 Tbc1d25 Tcl1 Tdrd3 Tesk2 Tex13b Thbs1 Tlr6 Tmem120a Tmem17 Tmem171 Tmem38b Tmem53 Tnfsf4 Tor1b Tox3
Tpk1 Trdmt1 Trim54 Tssk2 Tssk4 Twf1 Ube2w Usp1 Vps37c Wdr62 Wee2 Xrcc6 Yipf4 Yipf7 Yod1 Zbtb8b Zcchc24 Zdhhc12 Zfand1 Zfp46 ZNF627 ZNF705A ZNF726 Zscan20 Zwilch
